# PMC11079401__F2

Organism: Homo sapiens
Source: Harmonizome dataset PFOCR Pathway Figure Associations 2024
Set type: pathway
Association: protein-pathway associations extracted from figures in published literature
Measurement: association by literature curation

MiRNAs in EMT regulation via TGFB signaling pathway in pancreatic tumor cells (Pathway Figure Optical Character Recognition, )

Genes (9):
- DUSP2 (dual specificity phosphatase 2)
- NRP1 (neuropilin 1)
- RAF1 (Raf-1 proto-oncogene, serine/threonine kinase)
- RHOA (ras homolog family member A)
- SMAD2 (SMAD family member 2)
- SMAD3 (SMAD family member 3)
- SMAD4 (SMAD family member 4)
- SMAD7 (SMAD family member 7)
- SMURF2 (SMAD specific E3 ubiquitin protein ligase 2)

Study: PMC11079401
Link: https://pfocr.wikipathways.org/figures/PMC11079401__F2.html
